Organism: Macaca mulatta
Source: Gene Ontology annotations
Aspect: biological process
Evidence codes: IEA electronic annotation

Genes annotated directly (3):
- SMAD2 (SMAD family member 2): involved in, IEA
- CER1 (cerberus 1, DAN family BMP antagonist): involved in, IEA
- SFRP1 (secreted frizzled related protein 1): involved in, IEA

Further genes annotated to more specific terms (154):
A0A1D5QN46, A0A5F8A5A0, ACVR1, ACVR2B, ACVRL1, AIDA, APLNR, ARL13B, ASB2, ASCL1, ATP6AP2, BHLHE40, BHLHE41, BMP1, BMP4, BMPR1A, BMPR1B, C3, CCDC39, CDX1, CDX2, CDX4, CELSR2, CFAP45, CFAP52,
CFC1, CHRD, CITED2, CNOT3, COBL, CRB2, CRIPTO, DAW1, DDIT3, DLL1, DLL4, DNAAF1, DNAAF11, DNAAF19, DNAAF4, DNAI1, DSP, DVL1, DVL2, ENG, ENKUR, FGF8, FOLR1, FOXB1, FOXC1,
FOXC2, FOXD1, FOXH1, FOXJ1, FOXN4, FZD5, GATA4, GREM1, GREM2, HELT, HES1, HES2, HES3, HES4, HES5, HES6, HES7, HEY1, HEY2, HEYL, HOXA3, HOXA4, HOXA5, HOXA6, HOXA7,
HOXB4, HOXB5, HOXB6, HOXB7, HOXB9, HOXC4, HOXC5, HOXC6, HOXC9, HOXD3, HOXD9, IHH, IRX1, IRX2, IRX3, ISL1, KDM2B, KRIT1, LHX1, LOC697008, LOC699676, LRP2, MEGF8, MESP1, MESP2,
MMP21, NEK8, NEUROG1, NKX3-1, NODAL, NOG, NOTCH1, NOTCH2, NPHP3, NRP2, ODAD2, ODAD4, OSR1, PCSK5, PIERCE1, PIERCE2, PITX2, PKD2, PLXNA2, PPP2R3A, PRICKLE1, PTCH1, RFX3, SEMA3C, SEMA3F,
SHH, SIX2, SIX3, SMAD6, SMO, SSBP3, TAF10, TASOR, TBX18, TBX20, TBX3, TBXT, TDRD1, TDRD5, TDRD6, TDRD7, TDRKH, TGFBR2, TIFAB, TIGD5, TLL1, TLL2, TMEM107, VANGL2, WNT11,
WNT2B, WNT5A, WNT7B, ZIC3

GO term: regionalization
The pattern specification process that results in the subdivision of an axis or axes in space to define an area or volume in which specific patterns of cell differentiation will take place or in which cells interpret a specific environment.
Identifier: GO:0003002
Parent terms: is a pattern specification process
Child terms with annotated genes: tripartite regional subdivision (11); ventral midline determination (1); anterior/posterior pattern specification (77); dorsal/ventral pattern formation (22); proximal/distal pattern formation (10); specification of animal organ identity (7); spinal cord patterning (5); neural tube patterning (7); midbrain-hindbrain boundary initiation (1); forebrain regionalization (3); telencephalon regionalization (1); segmentation (36); neural plate regionalization (3); left/right pattern formation (48); renal capsule specification (1); vertebrate eye-specific patterning (1)
